# DNA repair

Organism: Danio rerio
Source: Gene Ontology annotations
Aspect: biological process
Evidence codes: IBA biological aspect of ancestor; IDA direct assay; IEA electronic annotation; IMP mutant phenotype; ISS sequence or structural similarity

The process of restoring DNA after damage. Genomes are subject to damage by chemical and physical agents in the environment (e.g. UV and ionizing radiations, chemical mutagens, fungal and bacterial toxins, etc.) and by free radicals or alkylating agents endogenously generated in metabolism. DNA is also damaged because of errors during its replication. A variety of different DNA repair pathways have been reported that include direct reversal, base excision repair, nucleotide excision repair, photoreactivation, bypass, double-strand break repair pathway, and mismatch repair pathway.

Genes annotated directly (5):
- dtymk (deoxythymidylate kinase (thymidylate kinase)): acts upstream of or within, IMP PMID:34918187
- fan1 (FANCD2 and FANCI associated nuclease 1): involved in, IEA; ISS
- inip (ints3 and nabp interacting protein): involved in, IEA; ISS; IBA
- parp1 (poly (ADP-ribose) polymerase 1): involved in, IDA PMID:34798058
- ticrr (TopBP1-interacting, checkpoint, and replication regulator): involved in, IMP PMID:20080954

Genes annotated directly: involved in, ISS (8):
adprs, ints3, kmt5b, nabp1a, nme3, park7, ube2t, vcp

Genes annotated directly: involved in, IBA (16):
- wdhd1 (WD repeat and HMG-box DNA binding protein 1)
- zgc:110269 (zgc:110269)
- top3a (DNA topoisomerase III alpha)
- timeless (timeless circadian clock)
- usp3 (ubiquitin specific peptidase 3)
- usp45 (ubiquitin specific peptidase 45)
- ep400 (E1A binding protein p400)
- si:dkey-74k8.4 (si:dkey-74k8.4)
- rfc2 (replication factor C (activator 1) 2)
- ttf2 (transcription termination factor, RNA polymerase II)
- bard1 (BRCA1 associated RING domain 1)
- fen1 (flap structure-specific endonuclease 1)
- rmi2 (RecQ mediated genome instability 2)
- mad2l2 (mitotic arrest deficient 2 like 2)
- hltf (helicase like transcription factor)
- smarcal1 (SWI/SNF related, matrix associated, actin dependent regulator of chromatin, subfamily a-like 1)

Genes annotated directly: involved in, IEA (58):
eepd1, mgmt, polk, pnkp, nsmce1, parp2, rev3l, dntt, neil3, si:dkey-29j8.3, rad51d, dclre1a, rev1, polh, apex1, rtel1, recql5, si:ch211-141o9.10, pif1, slx1b, mbd4, rad52, cenpx, brip1, rfc1,
polb, prkdc, fancm, ercc6, lig3, xpc, sprtn, pole, slx4, recql, cry-dash, ungb, cpdp, mutyh, rbbp8, rad51, ogg1, atm, brca2, rpa1, chd1l, brcc3, eme2, xrcc5, blm,
nbn, rad50, xrcc2, alkbh2, nthl1, fanci, wrn, lig1

Genes annotated directly: involved in, IEA; IBA (6):
rad17, ddb2, rad9a, alkbh3, ino80, tdp1

Further genes annotated to more specific terms (111):
- tdg.2 (thymine DNA glycosylase, tandem duplicate 2)
- aplf (aprataxin and PNKP like factor)
- gins4 (GINS complex subunit 4 (Sld5 homolog))
- helq (helicase, POLQ like)
- tex264b (testis expressed 264, ER-phagy receptor b)
- ercc6l2 (ERCC excision repair 6 like 2)
- rnf169 (ring finger protein 169)
- mcm2 (minichromosome maintenance complex component 2)
- cdc45 (CDC45 cell division cycle 45 homolog (S. cerevisiae))
- fto (FTO alpha-ketoglutarate dependent dioxygenase)
- zfyve26 (zinc finger, FYVE domain containing 26)
- fancb (FA complementation group B)
- rad21a (RAD21 cohesin complex component a)
- rhno1 (RAD9-HUS1-RAD1 interacting nuclear orphan 1)
- ercc5 (ERCC excision repair 5, endonuclease)
- vcpip1 (valosin containing protein (p97)/p47 complex interacting protein 1)
- rad54b (RAD54 homolog B)
- primpol (primase and polymerase (DNA-directed))
- msh3 (mutS homolog 3 (E. coli))
- mpg (N-methylpurine DNA glycosylase)
- babam2 (BRISC and BRCA1 A complex member 2)
- xrcc1 (X-ray repair complementing 1)
- dclre1b (DNA cross-link repair 1B)
- actr8 (actin related protein 8)
- rad21b (RAD21 cohesin complex component b)
- hrob (homologous recombination factor with OB-fold)
- tdp2b (tyrosyl-DNA phosphodiesterase 2b)
- rnf8 (ring finger protein 8, E3 ubiquitin protein ligase)
- mcm9 (minichromosome maintenance 9 homologous recombination repair factor)
- pold3 (polymerase (DNA-directed), delta 3, accessory subunit)
- nhej1 (nonhomologous end-joining factor 1)
- rad54l (RAD54 like)
- polr2i (RNA polymerase II subunit I)
- atr (ATR checkpoint kinase)
- sycp1 (synaptonemal complex protein 1)
- mcm8 (minichromosome maintenance 8 homologous recombination repair factor)
- smug1 (single-strand-selective monofunctional uracil-DNA glycosylase 1)
- meiob (meiosis specific with OB-fold)
- gtf2h5 (general transcription factor IIH subunit 5)
- ascc3 (activating signal cointegrator 1 complex subunit 3)
- cdca5 (cell division cycle associated 5)
- exo5 (exonuclease 5)
- abraxas1 (abraxas 1, BRCA1 A complex subunit)
- aptx (aprataxin)
- prdm9 (PR domain containing 9)
- xrcc4 (X-ray repair complementing 4)
- smc5 (structural maintenance of chromosomes 5)
- babam1 (BRISC and BRCA1 A complex member 1)
- tonsl (tonsoku-like, DNA repair protein)
- nipbla (NIPBL cohesin loading factor a)
- smarcad1b (SNF2 related chromatin remodeling ATPase with DExD box 1b)
- recql4 (RecQ helicase-like 4)
- zswim7 (zinc finger, SWIM-type containing 7)
- xrcc6 (X-ray repair cross complementing 6)
- ppp4ca (protein phosphatase 4, catalytic subunit a)
- tdp2a (tyrosyl-DNA phosphodiesterase 2a)
- cdc7 (cell division cycle 7 homolog (S. cerevisiae))
- pms2 (PMS1 homolog 2, mismatch repair system component)
- exo1 (exonuclease 1)
- mpnd (MPN domain containing)
- wdr48b (WD repeat domain 48b)
- mus81 (MUS81 structure-specific endonuclease subunit)
- trip13 (thyroid hormone receptor interactor 13)
- faap100 (FA core complex associated protein 100)
- msh5 (mutS homolog 5)
- gtf2h3 (general transcription factor IIH subunit 3)
- pms1 (PMS1 homolog 1, mismatch repair system component)
- hpf1 (histone PARylation factor 1)
- si:dkey-119f1.1 (si:dkey-119f1.1)
- pcna (proliferating cell nuclear antigen)
- smchd1 (structural maintenance of chromosomes flexible hinge domain containing 1)
- dclre1c (DNA cross-link repair 1C, PSO2 homolog (S. cerevisiae))
- rad23ab (RAD23 homolog A, nucleotide excision repair protein b)
- swsap1 (SWIM-type zinc finger 7 associated protein 1)
- rad23b (RAD23 homolog B, nucleotide excision repair protein)
- msh4 (mutS homolog 4)
- ppp4cb (protein phosphatase 4, catalytic subunit b)
- mre11a (MRE11 homolog A, double strand break repair nuclease)
- rmi1 (RMI1, RecQ mediated genome instability 1, homolog (S. cerevisiae))
- mlh1 (mutL homolog 1, colon cancer, nonpolyposis type 2 (E. coli))
- sfr1 (SWI5-dependent homologous recombination repair protein 1)
- spata22 (spermatogenesis associated 22)
- fam111a.1 (FAM111 trypsin like peptidase A, tandem duplicate 1)
- mms22l (MMS22-like, DNA repair protein)
- swi5 (SWI5 homologous recombination repair protein)
- mcm3 (minichromosome maintenance complex component 3)
- uimc1 (ubiquitin interaction motif containing 1)
- mta1 (metastasis associated 1)
- firrm (fignl1 interacting regulator of recombination and mitosis)
- neurl4 (neuralized E3 ubiquitin protein ligase 4)
- nipblb (NIPBL cohesin loading factor b)
- pold4 (DNA polymerase delta 4, accessory subunit)
- polq (polymerase (DNA directed), theta)
- fancc (FA complementation group C)
- smarcad1a (SNF2 related chromatin remodeling ATPase with DExD box 1a)
- palb2 (partner and localizer of BRCA2)
- rnf168 (ring finger protein 168)
- ap5s1 (adaptor related protein complex 5 subunit sigma 1)
- ercc3 (ERCC excision repair 3, TFIIH core complex helicase subunit)
- mcmdc2 (minichromosome maintenance domain containing 2)
- rbbp8nl (RBBP8 N-terminal like)
- mlh3 (mutL homolog 3 (E. coli))
- uvssa (UV-stimulated scaffold protein A)
- nabp2 (nucleic acid binding protein 2)
- faap24 (FA core complex associated protein 24)
- rfwd3 (ring finger and WD repeat domain 3)
- kat5b (lysine acetyltransferase 5b)
- pola1 (polymerase (DNA directed), alpha 1)
- gcna (germ cell nuclear acidic peptidase)
- samhd1a (SAM domain and HD domain 1a)
- tp53bp1 (tumor protein p53 binding protein, 1)

Identifier: GO:0006281
Parent terms: is a DNA metabolic process; is a DNA damage response
Child terms with annotated genes: single strand break repair (4); recombinational repair (53); DNA synthesis involved in DNA repair (5); base-excision repair (14); nucleotide-excision repair (18); pyrimidine dimer repair (2); mismatch repair (10); double-strand break repair (94); DNA alkylation repair (4); interstrand cross-link repair (13); mitochondrial DNA repair (3); DNA replication proofreading (1); UV-damage excision repair (1); protein-DNA covalent cross-linking repair (5)
